# positive regulation of hair follicle cell proliferation

Organism: Macaca mulatta
Source: Gene Ontology annotations
Aspect: biological process
Evidence codes: IEA electronic annotation

Any process that activates or increases the rate or extent of hair follicle cell proliferation.

Genes annotated directly (1):
- FGF10 (fibroblast growth factor 10): involved in, IEA

Identifier: GO:0071338
Synonyms: up regulation of hair follicle cell proliferation; up-regulation of hair follicle cell proliferation; upregulation of hair follicle cell proliferation
Parent terms: is a positive regulation of cell population proliferation; is a regulation of hair follicle cell proliferation
Regulates: positively regulates hair follicle cell proliferation
